Organism: Arabidopsis thaliana
Source: AGRIS AtRegNet

DAP-seq targets, PMID 27203113 (705):
4CL5, AAP3, ABCB17, ABCE3, ABCG12, ACBP2, ACS8, ADH1, AGAL2, AGO7, AHL1, ANN5, AP2, APK2A, APX3, APX6, ARF6, ARF9, ARO3, ASIL2, ASL9, ASPG1, AT1G01320, AT1G02650, AT1G03070,
AT1G03103, AT1G04171, AT1G05020, AT1G05370, AT1G05675, AT1G06000, AT1G06990, AT1G07080, AT1G07280, AT1G07560, AT1G08890, AT1G09176, AT1G09750, AT1G10040, AT1G10850, AT1G11770, AT1G12390, AT1G12450, AT1G13370, AT1G14600, AT1G15200, AT1G15400, AT1G15670, AT1G17310, AT1G17970,
AT1G19540, AT1G19970, AT1G20030, AT1G20310, AT1G20460, AT1G21220, AT1G22190, AT1G22350, AT1G22610, AT1G23040, AT1G24430, AT1G25300, AT1G27930, AT1G27990, AT1G28000, AT1G28760, AT1G29240, AT1G29790, AT1G30250, AT1G30350, AT1G30710, AT1G31550, AT1G31720, AT1G32880, AT1G34530,
AT1G34575, AT1G45063, AT1G47655, AT1G48960, AT1G49032, AT1G49110, AT1G51355, AT1G52210, AT1G52560, AT1G54890, AT1G55590, AT1G56145, AT1G59950, AT1G60783, AT1G61610, AT1G62450, AT1G62520, AT1G62870, AT1G64020, AT1G64065, AT1G64270, AT1G64540, AT1G65070, AT1G65760, AT1G65875,
AT1G66130, AT1G66530, AT1G67035, AT1G67050, AT1G67120, AT1G67855, AT1G72090, AT1G72100, AT1G72800, AT1G73560, AT1G74140, AT1G74290, AT1G74360, AT1G75050, AT1G75090, AT1G75160, AT1G76120, AT1G76140, AT1G76250, AT1G76290, AT1G76940, AT1G77190, AT1G77370, AT1G78450, AT1G78850,
AT1G80120, AT1G80130, AT1G80150, AT1G80530, AT1G80540, AT1G80831, AT2G01010, AT2G01023, AT2G01610, AT2G02060, AT2G03740, AT2G04110, AT2G04360, AT2G04590, AT2G05294, AT2G08986, AT2G15060, AT2G16660, AT2G16710, AT2G16730, AT2G18330, AT2G20010, AT2G20820, AT2G22335, AT2G22890,
AT2G23755, AT2G24060, AT2G25260, AT2G26030, AT2G26355, AT2G26450, AT2G26695, AT2G26750, AT2G26800, AT2G27080, AT2G28085, AT2G29070, AT2G29430, AT2G29820, AT2G29830, AT2G29970, AT2G30300, AT2G31560, AT2G31730, AT2G32050, AT2G33160, AT2G33320, AT2G33400, AT2G33550, AT2G34170,
AT2G35615, AT2G35945, AT2G36695, AT2G37820, AT2G39980, AT2G40081, AT2G40420, AT2G40450, AT2G41750, AT2G42350, AT2G43700, AT2G44340, AT2G45300, AT2G45460, AT2G45620, AT2G45720, AT2G46140, AT2G47740, AT2G48000, AT3G03070, AT3G05130, AT3G05460, AT3G06280, AT3G06750, AT3G07320,
AT3G07510, AT3G07940, AT3G09000, AT3G09320, AT3G09890, AT3G10030, AT3G11385, AT3G11580, AT3G12180, AT3G13700, AT3G13770, AT3G14250, AT3G14395, AT3G15720, AT3G16510, AT3G16880, AT3G17152, AT3G17950, AT3G18570, AT3G19030, AT3G19390, AT3G19615, AT3G21050, AT3G22100, AT3G22180,
AT3G22410, AT3G24480, AT3G25290, AT3G25795, AT3G25870, AT3G26490, AT3G26540, AT3G26782, AT3G26990, AT3G27090, AT3G27200, AT3G30740, AT3G30839, AT3G33055, AT3G33058, AT3G41979, AT3G43110, AT3G43180, AT3G43250, AT3G43710, AT3G45120, AT3G45620, AT3G47190, AT3G48830, AT3G50230,
AT3G50420, AT3G50810, AT3G51265, AT3G51440, AT3G52030, AT3G52470, AT3G52500, AT3G53730, AT3G54270, AT3G54390, AT3G56408, AT3G57710, AT3G57830, AT3G58250, AT3G58310, AT3G58877, AT3G59260, AT3G61290, AT3G61825, AT3G62529, AT4G00300, AT4G00750, AT4G01330, AT4G01380, AT4G01670,
AT4G01870, AT4G01960, AT4G02250, AT4G05540, AT4G06477, AT4G06700, AT4G09300, AT4G09690, AT4G10500, AT4G10540, AT4G10720, AT4G11040, AT4G11950, AT4G12150, AT4G12160, AT4G12710, AT4G13500, AT4G14805, AT4G15890, AT4G16060, AT4G16745, AT4G16835, AT4G17440, AT4G17790, AT4G18670,
AT4G19390, AT4G19460, AT4G20080, AT4G20480, AT4G20880, AT4G20980, AT4G21437, AT4G21903, AT4G21970, AT4G22030, AT4G23030, AT4G23540, AT4G23820, AT4G25800, AT4G26310, AT4G26830, AT4G29440, AT4G30150, AT4G30230, AT4G31680, AT4G31890, AT4G33150, AT4G33920, AT4G34500, AT4G34950,
AT4G35030, AT4G35220, AT4G35670, AT4G35940, AT4G37520, AT4G38690, AT4G39670, AT5G03000, AT5G03435, AT5G03668, AT5G03795, AT5G04390, AT5G05990, AT5G06380, AT5G09450, AT5G10020, AT5G10310, AT5G10710, AT5G10980, AT5G11940, AT5G12300, AT5G14980, AT5G17540, AT5G18310, AT5G21110,
AT5G21130, AT5G22120, AT5G22470, AT5G23100, AT5G23160, AT5G24070, AT5G24165, AT5G25280, AT5G25430, AT5G26080, AT5G28300, AT5G28470, AT5G33365, AT5G33382, AT5G35110, AT5G38212, AT5G38640, AT5G38990, AT5G39000, AT5G41620, AT5G43535, AT5G44060, AT5G44230, AT5G44260, AT5G44417,
AT5G44540, AT5G45085, AT5G45990, AT5G46890, AT5G47710, AT5G48020, AT5G49320, AT5G49665, AT5G49760, AT5G50150, AT5G50900, AT5G53588, AT5G53590, AT5G55040, AT5G55045, AT5G55420, AT5G57080, AT5G57700, AT5G58660, AT5G58930, AT5G59000, AT5G59990, AT5G60010, AT5G60520, AT5G60670,
AT5G60710, AT5G61340, AT5G61360, AT5G61520, AT5G62150, AT5G64680, AT5G65305, AT5G65520, AT5G66631, AT5G66940, AT5G66950, AT5G67430, AT5G67540, AT5MAT, ATCHX13, ATG6, ATI2, ATL2, ATPC1, ATPXG2, ATTPPA, ATXRCC1, AZG1, B120, BAK1,
BAM1, BAT1, BBX12, BBX15, BCS1, BGAL14, BGAL16, BGAL5, BHLH100, BOA, BRCC36A, BRL2, BSL2, CAD5, CCR1, CDC48C, CDEF1, CDKC;1, CDL1, CER1, CHX14, CHX2, CHX25, CKX5, CKX7,
CLPS3, CLV1, CMPG1, CP1, CRK19, CRK36, CRK41, CRK8, CRU2, CSTF77, CTF2B, CuAO1, CW14, CYCD3;3, CYP716A2, CYP71B2, CYP71B33, CYP77B1, CYP79B2, CYP79B3, CYP86C2, CYP96A15, CYP96A3, CYP96A4, DAN1,
DAYSLEEPER, DND1, DREB19, DREB2A, DUF7, EDA12, EDA36, EDA5, EDF3, emb2737, EMB2785, EMB3003, EMF1, ERL2, ESP4, EXO70D3, EXO70H4, EXP3, EXPA10, EXPA15, EXPA16, EXPA8, EXPA9, FKD1, FLA16,
FLA17, FLS5, FNR1, FTIP1, FTRA2, FUS3, G1, GAE6, GASA1, GATL6, GH9B18, GH9C2, GH9C3, GIL1, GLK2, GLTP3, GMD1, GMII, GRF8, GRP16, GRP19, GRP2B, GT18, GT72B1, HA11,
HAI3, HB23, HB34, HDA6, HDG4, HEB1, HEXO3, HMA3, HMG1, HOL3, HVA22H, IAA9, IAMT1, ICK5, IDD4, INDH, JP630, KCS8, KCS9, KING1, KLCR1, KRP6, LAC16, LAC3, LAC8,
LAX1, LECRKA4.1, LHCB2.1, LIG1, LSU1, MAN1, MAPKKK20, MDHAR, MGL, MIR397a, MIZ1, MORF4, MOS2, MPK17, MRB1, MRPL11, MTM2, MUM2, MVP1, MYB11, MYB17, MYB305, MYB51, MYB55, MYB72,
MYB99, MYBR1, NAGK, NCED2, NCED6, NET3C, NHL1, NHL3, NIA2, NIG1, NIP6;1, NPH3, NS2, ORP4A, OTS2, PAB4, PAD3, PAP7, PD1, PDX1.1, PEN3, PERK14, PHO1;H1, PHT3;2, PIP2;5,
PIP5K2, PKP-ALPHA, PKS4, PLAT2, PLL4, PLL5, PLP6, PMAT2, PMD2, PMDH1, PME3, PNG1, PnsB5, PRA8, PRXCB, PSAD-1, PSD2, PTAC17, PUB29, PYL2, PYL4, PYL5, QWRF4, RAB7B, RALFL19,
RAV1, RAV2, RBOH F, RGL1, RGL3, RGP1, RING, RK1, RK3, RLK, RLP44, RPL12-A, RPS13A, RPT2, RPT4A, RRP41, RS3, RSH2, SAUR36, SBP2, SEC, SEH, SHH1, SIP1, SKS6,
sks8, SLD2, SOS2, SOS3, SPCH, SPT1, SQE2, SUS3, SVR1, SYP52, TAT7, TBL11, TBL8, TET14, TI1, TIP, TLP-3, TLP8, TLP9, TMM, TRM11, TRM25, TRP1, TRX-M4, TTL4,
UBC9, UBQ4, UCN, UGT74D1, UGT74E2, UGT84A1, UGT85A2, UGT85A3, UGT87A2, ULT2, UMAMIT42, UMAMIT43-psi, UMAMIT44, UMAMIT46, UMAMIT47, WAG1, WOX7, WRI4, WRKY31, WRKY47, WRKY49, WRKY61, WRKY65, XCT, XRCC2,
YLS5, YSL6, ZF2, ZFN2, ZW9

Transcription factor: NAC094 (AT5G39820)
